Organism: Mus musculus
Source: Gene Ontology annotations
Aspect: biological process
Evidence codes: IDA direct assay; IEA electronic annotation; IMP mutant phenotype; ISA sequence alignment

Genes annotated directly (8):
- Hopx (HOP homeobox): acts upstream of or within, IMP PMID:17192267
- Shh (sonic hedgehog signaling molecule): acts upstream of or within, IMP (occurs in limb) PMID:11171399
- Nrg1 (neuregulin 1): involved in, IMP PMID:17336907
- Nek5 (NIMA (never in mitosis gene a)-related expressed kinase 5): acts upstream of or within, IDA PMID:23727203
- Mesp1 (mesoderm posterior 1): involved in, IDA PMID:18593560
- Mtor (mechanistic target of rapamycin kinase): involved in, IEA
- Trim32 (tripartite motif-containing 32): acts upstream of or within, IMP (occurs in muscle precursor cell) PMID:22299041; IMP (occurs in skeletal muscle satellite cell) PMID:22299041
- Epc1 (enhancer of polycomb homolog 1): acts upstream of or within, ISA PMID:17192267

Further genes annotated to more specific terms (53):
Actn3, Adrb1, Akap6, Arrb2, Atp11a, Bcl2, Bmp10, Bmp4, Cav3, Ccn4, Csrp3, Cyp26b1, Ddx39b, Edn1, Efnb2, Ep300, Fdps, Gsk3b, Hamp, Hamp2, Igf1, Kat2a, Lmod3, Maml1, Mamstr,
Mapk14, Mef2c, Mmp14, Myf5, Myf6, Mylk3, Myocd, Myod1, Myog, Neu2, Nr3c1, Parp2, Piezo1, Pin1, Pin1rt1, Prkd1, Prox1, Rbm24, Shox2, Sirt1, Slc25a4, Smyd1, Tbx1, Tgfb1, Thra,
Trip10, Trpv1, Wnt3a

GO term: positive regulation of striated muscle cell differentiation
Any process that activates or increases the frequency, rate or extent of striated muscle cell differentiation.
Identifier: GO:0051155
Synonyms: up regulation of striated muscle cell differentiation; up-regulation of striated muscle cell differentiation; upregulation of striated muscle cell differentiation
Parent terms: is a positive regulation of muscle cell differentiation; is a regulation of striated muscle cell differentiation
Regulates: positively regulates striated muscle cell differentiation
Child terms with annotated genes: positive regulation of myotube differentiation (16); positive regulation of skeletal muscle fiber development (8); positive regulation of sarcomere organization (6); positive regulation of cell growth involved in cardiac muscle cell development (18); positive regulation of cardiac muscle cell differentiation (11)
